Organism: Homo sapiens
Source: ChEA3 tissue library, ovary
Content: genes co-expressed with the factor in samples of this tissue

Co-expressed genes (300):
SKIDA1, NKD2, DLGAP3, SPN, TIRAP, CSF2RBP1, ZNF652, SSX5, ALDH7A1P2, CHRM2, MNT, RBM33, LIMD2, MPEG1, CAMK4, BTF3P4, ABCB5, IGHVIV-44-1, GGN, NUS1P1, SEPTIN5, NLRP1, ANOS2P, ETV4, LDB3,
CACNA1H, AXIN1, BAZ2A, GDF1, GZMM, GSE1, SLC22A20P, MAX, ZBTB12BP, SLC25A42, PLCB2, PPEF1, POM121, MMP9, CD68, NOS1, TNFRSF4, LRRC74B, PF4, ARHGAP45, KCNC4, H2BP1, CHRNB1, CCDC32, CD72,
GRAP2, JAKMIP3, ZNF446, RP11-12J10.3, CD99P1, RP11-404F10.5, RP11-106M3.2, RPL7L1P4, TBC1D22A, RP11-29H23.6, GMIP, SHFL, KRT72, CD22, LDLRAD4, KIFC1, ERF, KXD1, NLRC3, ESS2, RNF175, BCL11B, POMT1, CH17-38B12.4, ZBTB45,
SLC25A2, AGAP2, CSNK1G1, TMC8, VEGFB, PAX4, CD7, RMND5B, SIPA1, MINK1, CTC-281F24.5, PRKD2, IGHA1, CREB5, GUCY2D, TBC1D26, TLE3, DGKA, MTND5P15, NFATC1, STAT5A, SYT2, PNPLA6, ARRB2, PREX1,
RP11-638L3.2, CTBP1, BANP, NISCH, FERMT3, DYRK1A, STAB1, PSKH1, RP11-1212A22.1, RUSF1, HBZP1, WDR24, REXO1, HINT3, SDHAP2, TIFAB, RP11-512N21.1, KCNJ10, MGRN1, TSSK6, PRR12, WDR90, SEPTIN3, IGLV1-51, SEPTIN1,
AP002414.1, AC009518.3, NHSL2, TNFRSF21, KIF21B, TMPRSS5, PLVAP, RBM10, CSMD1, MIB2, SHANK3, ADGRA2, CXCR5, H2BP2, ZNF75A, SLC2A11, ADRA2A, RNH1, AKNA, AC003006.7, DUSP22, NRROS, PCNX3, IGLV10-67, ARRB1,
SH2D3C, ANAPC2, PIK3R6, ZNF462, TMEM35A, TBC1D27P, NOTCH1, KLHL26, ZNF710, SH3BP2, CIB2, MLYCD, HBA1, PTAFR, NALF2, EHD2, CLN6, PDLIM2, CCDC160, TMEM121, TRIM41, CORO7, ZSWIM1, GGA2, ADGRG5,
EXOC3L4, ARHGEF10L, TMEM79, LMF1, ACTG2, ATP2A3, CTA-150C2.20, DGKD, PEX16, RAB11B, MEF2C, RARA, GOLGA2P11, VPS51, GAK, FMNL1, RP1-130L23.1, MYO1G, SIAE, WDR13, POM121C, CARMIL2, NCOR2, AC114755.7, SLA2,
TRABD, CTD-2666L21.3, NBEAL2, NR2F2, UNKL, ABTB1, FCMR, SELPLG, SETD1B, HIVEP3, CAMTA2, MANF, RNASE10, LIMD1, TMEM127, TP53I11, DHFR2, LZTR1, MIDN, RNF166, CD37, TLE2, INKA1, FOXO3B, IRF8,
PTGER4, HBA2, MAFK, MAU2, SBF1, CLDN5, KDM4B, APLNR, RIN3, TRBC1, H3-4, NLRC5, TAF1C, ABHD15, NDUFS7, MICAL1, GFI1, USP26, KIAA2013, ZAP70, NPEPL1, CTDSP1, SGSH, MEF2D, RP11-231C14.6,
ANKRD44, RP11-188C12.2, FAM180B, FXYD6, CTDP1, APBA3, GUK1, ITGB2, MTSS2, CCN5, ADCY7, BCRP4, PRF1, CCL21, CROCCP2, ZNF746, MICALL2, RUNDC3B, SYNPO2L, SPHK2, CHST12, RXRA, CREBBP, PNPLA7, TBX4,
STIMATE, CH507-9B2.5, NAPSB, WDFY4, ADAMTS10, CACTIN, DND1P1, HAPLN3, ATG16L2, DOCK6, MTMR9LP, FBXL14, GP1BA, TTYH3, TIGIT, ZNF586, FCGR2A, TRAPPC12, SH3TC1, PPP1R37, FKBP8, TNIP3, CLCN7, D2HGDH, PKD1P1

Transcription factor: HLX (H2.0 like homeobox)
